Gene group: Unclassified lysophospholipid acyltransferases (LPLAT-U)
Species: Drosophila melanogaster
Database: FlyBase gene groups
Identifier: FBgg0001241
Parent terms: subgroup of Lysophospholipid acyltransferases (LPLAT)

Members (5):
frj LPCAT nes oys puml
